combined oxidative phosphorylation deficiency 30
Caenorhabditis elegans, Alliance of Genome Resources disease annotations

A combined oxidative phosphorylation deficiency that has material basis in homozygous or compound heterozygous mutation in the TRMT10C gene on chromosome 3q12.3.

Identifier: DOID:0111471
Synonyms: COMBINED OXIDATIVE PHOSPHORYLATION DEFECT TYPE 30; COXPD30; TRMT10C-RELATED CONDITION
Parent terms: is a autosomal recessive disease; is a combined oxidative phosphorylation deficiency
Evidence codes: IEA electronic annotation

Associated genes (1):
- trmt-10C.1 (RNA (guanine-9-)-methyltransferase domain-containing protein 1): implicated via orthology, IEA based on TRMT10C (Hsa), rswl (Dme)
